Gene set: negative regulation of cell death (GO:0060548)
Species: Danio rerio
Database: FishEnrichr library GO Biological Process GeneRIF Predicted zscore
Set type: genes predicted for the term from their co-expression with genes already linked to it

Genes (77):
- hells (helicase, lymphoid specific)
- ror2 (receptor tyrosine kinase-like orphan receptor 2)
- pcna (proliferating cell nuclear antigen)
- gli2b (GLI family zinc finger 2b)
- ncapd2 (non-SMC condensin I complex, subunit D2)
- dvl2 (dishevelled segment polarity protein 2)
- rarab (retinoic acid receptor, alpha b)
- snu13b (SNU13 homolog, small nuclear ribonucleoprotein b (U4/U6.U5))
- pard6gb (par-6 family cell polarity regulator gamma b)
- cdc25b (cell division cycle 25B)
- cemip2 (cell migration inducing hyaluronidase 2)
- ttk (ttk protein kinase)
- anln (anillin, actin binding protein)
- yap1 (Yes1 associated transcriptional regulator)
- gpc4 (glypican 4)
- uhrf1 (ubiquitin-like with PHD and ring finger domains 1)
- smo (smoothened, frizzled class receptor)
- ybx1 (Y box binding protein 1)
- top2a (DNA topoisomerase II alpha)
- dld (deltaD)
- cdh1 (cadherin 1, type 1, E-cadherin (epithelial))
- ssrp1a (structure specific recognition protein 1a)
- igf2bp1 (insulin like growth factor 2 mRNA binding protein 1)
- unga (uracil DNA glycosylase a)
- ncaph (non-SMC condensin I complex, subunit H)
- sae1 (SUMO1 activating enzyme subunit 1)
- smarca4a (SWI/SNF related BAF chromatin remodeling complex subunit ATPase 4a)
- ctnna1 (catenin alpha 1)
- cdt1 (chromatin licensing and DNA replication factor 1)
- ezh2 (enhancer of zeste 2 polycomb repressive complex 2 subunit)
- sox11b (SRY-box transcription factor 11b)
- nusap1 (nucleolar and spindle associated protein 1)
- vangl2 (VANGL planar cell polarity protein 2)
- cdk1 (cyclin dependent kinase 1)
- rac1a (Rac family small GTPase 1a)
- cdk2 (cyclin dependent kinase 2)
- cdkn1ca (cyclin dependent kinase inhibitor 1Ca)
- gar1 (GAR1 ribonucleoprotein)
- racgap1 (Rac GTPase activating protein 1)
- nog1 (noggin 1)
- elavl1a (ELAV like RNA binding protein 1a)
- dtl (denticleless E3 ubiquitin protein ligase adapter)
- arf1 (ARF GTPase 1)
- ephb4b (eph receptor B4b)
- hcfc1a (host cell factor C1a)
- nucleolin (nucleolin multifunctional protein)
- metap2b (methionyl aminopeptidase 2b)
- ajuba (ajuba LIM protein)
- boc (BOC cell adhesion associated, oncogene regulated)
- prpf8 (pre-mRNA processing factor 8)
- hdac1 (histone deacetylase 1)
- wls (Wnt ligand secretion mediator)
- aurka (aurora kinase A)
- utp25 (UTP25 small subunit processor component)
- aspm (assembly factor for spindle microtubules)
- arf5 (ADP-ribosylation factor 5)
- rbpja (recombination signal binding protein for immunoglobulin kappa J region a)
- selenoh (selenoprotein H)
- her8a (hairy-related 8a)
- her12 (hairy-related 12)
- olig4 (oligodendrocyte transcription factor 4)
- cad (carbamoyl-phosphate synthetase 2, aspartate transcarbamylase, and dihydroorotase)
- esco2 (establishment of sister chromatid cohesion N-acetyltransferase 2)
- fbl (fibrillarin rRNA 2'-O-methyltransferase)
- fzd7a (frizzled class receptor 7a)
- ddx39ab (DExD-box helicase 39Ab)
- rad21a (RAD21 cohesin complex component a)
- id1 (inhibitor of DNA binding 1, HLH protein)
- her2 (hairy-related 2)
- ryk (receptor like tyrosine kinase)
- gspt1l (G1 to S phase transition 1, like)
- ctcf (CCCTC-binding factor (zinc finger protein))
- actl6a (actin like 6A)
- tnpo2a (transportin 2a)
- ruvbl2 (RuvB-like AAA ATPase 2)
- prim1 (DNA primase subunit 1)
- dla (deltaA)
